Organism: Mus musculus
Source: DIANA-TarBase v9

Targets supported by HITS-CLIP (4):
Clk4, Cltc, Ppp6c, Rab21

microRNA: rco-miR156a
